Histamine Receptor H3 Signaling in Neurons
Homo sapiens, Enrichr library Elsevier Pathway Collection

Set type: genes taking part in a curated pathway
Resource: http://www.transgene.ru/disease-pathways/

Genes (10):
AKT1 CASP3 GNAI1 GSK3B HDC HRH3 ITPR1 PDPK1 PLCB1 SLC18A2
